# map2k6

Organism: Homo sapiens
Source: Harmonizome dataset GeneRIF Biological Term Annotations
Set type: biological term
Association: gene-biological term associations from literature-supported statements describing functions of genes
Measurement: association by literature curation

mitogen-activated protein kinase kinase 6. This gene encodes a member of the dual specificity protein kinase family, which functions as a mitogen-activated protein (MAP) kinase kinase. MAP kinases, also known as extracellular signal-regulated kinases (ERKs), act as an integration point for multiple biochemical signals. This protein phosphorylates and activates p38 MAP kinase in response to inflammatory cytokines or environmental stress. As an essential component of p38 MAP kinase mediated signal transduction pathway, this gene is involved in many cellular processes such as stress induced cell cycle arrest, transcription activation and apoptosis. [provided by RefSeq, Jul 2008] (NCBI Entrez Gene Database, 5608)

Genes (3):
- MAPK1 (mitogen-activated protein kinase 1)
- MAP3K5 (mitogen-activated protein kinase kinase kinase 5)
- MAP2K6 (mitogen-activated protein kinase kinase 6)
